Organism: Candida albicans SC5314
Source: Gene Ontology annotations
Aspect: molecular function
Further genes annotated only to more specific terms: 514
Evidence codes: IEA electronic annotation; ISS sequence or structural similarity

Genes annotated directly (2):
- FCR1 (Fcr1p): enables, ISS PMID:9864335
- PCK1 (phosphoenolpyruvate carboxykinase): enables, IEA

GO term: purine nucleotide binding
Binding to a purine nucleotide, a compound consisting of a purine nucleoside esterified with (ortho)phosphate.
Identifier: GO:0017076
Parent terms: is a nucleotide binding
Child terms with annotated genes: guanyl nucleotide binding (73); adenyl nucleotide binding (445); purine ribonucleotide binding (468)
